cardiac atrium formation (GO:0003210)
Mus musculus, miEAA, GO Annotations indirect mature

microRNAs (9):
- mmu-miR-362-5p
- mmu-miR-501-5p
- mmu-miR-687
- mmu-miR-378b
- mmu-miR-129-5p
- mmu-miR-541-5p
- mmu-miR-9-5p
- mmu-miR-1897-5p
- mmu-miR-27a-3p
